Organism: Danio rerio
Source: ZFIN single-gene phenotypes, by affected structure or process
Aspect: biological process

Genes whose perturbation gives this phenotype (6):
- bcl11ba (BCL11 transcription factor B a): (decreased occurrence) WT + MO1-bcl11ba ZDB-PUB-161215-12
- ccl25b (C-C motif chemokine ligand 25b): (decreased occurrence) ioz1Tg; s896Tg + MO1-ccl25b ZDB-PUB-170815-11
- klf6a (KLF transcription factor 6a): (decreased occurrence) klf6a<ioz102/ioz102>; ioz1Tg; s896Tg ZDB-PUB-170815-11
- med12 (mediator complex subunit 12): (process quality) med12<gl10/gl10> ZDB-PUB-110914-17
- myb (MYB proto-oncogene, transcription factor): (disrupted) myb<hkz3/hkz3>; la2Tg ZDB-PUB-110823-20
- sox32 (SRY-box transcription factor 32): (delayed) WT + MO1-sox32 ZDB-PUB-110713-14

Phenotype: hematopoietic stem cell migration
The orderly movement of a hematopoietic stem cell from one site to another. A hematopoietic stem cell is a cell from which all cells of the lymphoid and myeloid lineages develop, including blood cells and cells of the immune system.
Identifier: GO:0035701
Synonyms: hemopoietic stem cell migration
Parent terms: is a cell migration
